glyceraldehyde-3-phosphate dehydrogenase (NAD+) (phosphorylating) activity
Saccharomyces cerevisiae S288C, Gene Ontology annotations

Catalysis of the reaction: D-glyceraldehyde 3-phosphate + phosphate + NAD+ = 3-phospho-D-glyceroyl phosphate + NADH + H+.

Identifier: GO:0004365
Parent terms: is a glyceraldehyde-3-phosphate dehydrogenase (phosphorylating, [NAD(P)+] ) activity
Aspect: molecular function
Evidence codes: IBA biological aspect of ancestor; IDA direct assay; IEA electronic annotation; RCA reviewed computational analysis

Genes annotated directly (3):
- TDH3 (glyceraldehyde-3-phosphate dehydrogenase (phosphorylating) TDH3): enables, IDA PMID:3905788; IEA; IBA; RCA; 2 more
- TDH1 (glyceraldehyde-3-phosphate dehydrogenase (phosphorylating) TDH1): enables, IDA PMID:3905788; IEA; IBA; RCA; 2 more
- TDH2 (glyceraldehyde-3-phosphate dehydrogenase (phosphorylating) TDH2): enables, IDA PMID:3905788; IEA; IBA; RCA; 2 more
